# modification-dependent protein catabolic process

Organism: Homo sapiens
Source: Harmonizome dataset GO Biological Process Annotations 2025
Set type: biological process
Association: gene-biological process associations from curated gene annotations
Measurement: association by literature curation

The chemical reactions and pathways resulting in the breakdown of a protein or peptide by hydrolysis of its peptide bonds, initiated by the covalent modification of the target protein. (Gene Ontology, GO_0019941)

Genes (209):
AMFR, ANAPC11, ANKIB1, AREL1, ARIH1, ARIH2, ARK2N, ARRB1, ARRDC1, ASB2, ATE1, ATXN3, BAG6, BFAR, BTRC, CBL, CCAR1, CDC23, CDC34, CHFR, CNOT4, COPS3, CUL3, CUL7, DCST1,
DDB1, DTL, DTX3L, EDEM1, ELOC, FAU, FBXL14, FBXL4, FBXL7, FBXO10, FBXO11, FBXO21, FBXO22, FBXO4, FBXO45, FBXO7, FBXO8, FBXW4, FBXW8, GET4, HACE1, HECW1, HECW2, HERC3, HERC4,
HERC5, HERC6, HERPUD1, HUWE1, ISG15, ITCH, KCMF1, KCTD10, KCTD21, KCTD6, KEAP1, KLF1, KLHL15, KLHL22, KLHL25, KLHL3, KLHL8, LNX1, LONP1, MAGEF1, MDM2, MIB1, MKRN2, MMACHC, MYLIP,
NDFIP1, NDFIP2, NEDD4, NEDD4L, NEDD8, NPLOC4, NSFL1C, NTAN1, NUB1, OS9, PCYOX1, PCYOX1L, PINK1, PPP1R11, PRKN, PSMC2, PSMD11, PSMD13, PSMD14, PSMD3, PSMD9, PSMF1, RBBP6, RBX1, RC3H1,
RC3H2, RCHY1, RFFL, RLIM, RNF11, RNF111, RNF114, RNF123, RNF125, RNF126, RNF128, RNF13, RNF130, RNF133, RNF14, RNF144A, RNF144B, RNF146, RNF148, RNF149, RNF150, RNF166, RNF167, RNF168, RNF185,
RNF19A, RNF19B, RNF20, RNF213, RNF215, RNF217, RNF25, RNF26, RNF34, RNF40, RNF43, RNF5, RNF6, RNF7, RNF8, RPGR, RPS27A, SIAH1, SIAH2, SMURF1, SMURF2, SPSB1, SPSB2, SPSB4, SQSTM1,
STUB1, SYVN1, TAF1, TMEM129, TOLLIP, TOPORS, TRIM25, TRIM31, TRIM32, TRIP12, TRPC4AP, TTC3, UBA1, UBA52, UBA6, UBB, UBC, UBD, UBE2A, UBE2B, UBE2C, UBE2D1, UBE2D2, UBE2D3, UBE2D4,
UBE2E1, UBE2G1, UBE2G2, UBE2H, UBE2I, UBE2J2, UBE2K, UBE2L3, UBE2L5, UBE2L6, UBE2R2, UBE2S, UBE3A, UBE3B, UBE3C, UBE4B, UBL4A, UBL7, UBQLN1, UBQLN2, UBQLN3, UBQLN4, UBQLNL, UBR3, UBR4,
UFD1, UHRF1, USP33, VCP, WDR81, WDR91, XBP1, ZNRF3, ZNRF4

Link: http://amigo.geneontology.org/amigo/term/GO:0019941
